TG(22:4(7Z,10Z,13Z,16Z)/22:4(7Z,10Z,13Z,16Z)/20:4(8Z,11Z,14Z,17Z))
Homo sapiens, Harmonizome dataset HMDB Metabolites of Enzymes

Link: http://www.hmdb.ca/metabolites/HMDB54833
Set type: metabolite
Association: protein-metabolite associations by manual literature curation
Measurement: association by literature curation

Genes (34):
- APOA1 (apolipoprotein A1)
- APOA4 (apolipoprotein A4)
- APOA5 (apolipoprotein A5)
- APOB (apolipoprotein B)
- APOC3 (apolipoprotein C3)
- APOE (apolipoprotein E)
- CD36 (CD36 molecule (CD36 blood group))
- CEL (carboxyl ester lipase)
- CES1 (carboxylesterase 1)
- CETP (cholesteryl ester transfer protein)
- CPT1A (carnitine palmitoyltransferase 1A)
- CPT1B (carnitine palmitoyltransferase 1B)
- CPT2 (carnitine palmitoyltransferase 2)
- DGAT1 (diacylglycerol O-acyltransferase 1)
- DGAT2 (diacylglycerol O-acyltransferase 2)
- LIPA (lipase A, lysosomal acid type)
- LIPC (lipase C, hepatic type)
- LIPE (lipase E, hormone sensitive type)
- LIPF (lipase F, gastric type)
- LIPG (lipase G, endothelial type)
- LPL (lipoprotein lipase)
- MGLL (monoglyceride lipase)
- MOGAT1 (monoacylglycerol O-acyltransferase 1)
- MOGAT2 (monoacylglycerol O-acyltransferase 2)
- MOGAT3 (monoacylglycerol O-acyltransferase 3)
- MTTP (microsomal triglyceride transfer protein)
- P4HB (prolyl 4-hydroxylase subunit beta)
- PLB1 (phospholipase B1)
- PNLIP (pancreatic lipase)
- PNLIPRP1 (pancreatic lipase related protein 1)
- PNLIPRP2 (pancreatic lipase related protein 2 (gene/pseudogene))
- PNPLA3 (patatin like domain 3, 1-acylglycerol-3-phosphate O-acyltransferase)
- PNPLA4 (patatin like domain 4, phospholipase and triacylglycerol lipase)
- SLC27A1 (solute carrier family 27 member 1)
